Gene list: MCF12A
Species: Homo sapiens
Database: Harmonizome dataset Heiser et al., PNAS, 2011 Cell Line Gene Expression Profiles
Set type: cell line
Association: gene-cell line associations by differential expression of gene across cell lines
Measurement: gene expression by microarray

High expression (1276):
UPK1B, SORCS3, PTPRZ1, NEFM, NEFL, SLC10A6, HPS6, LTB4R, HTR7, CDKN1C, SLAMF9, LHX6, KCTD11, FGF11, RPL24, THBD, MLANA, HS3ST3A1, GNA15, PTRH1, OR8D4, HECTD3, OR8U1, PROCR, RAP2B,
UMPS, SCEL, STX8, SP7, PPTC7, PKP1, LANCL3, LTBP4, TYSND1, FSTL3, TNFSF9, PDK1, HES7, IGFL1, RGS20, S100A2, TIMM22, ARHGEF1, ZBED2, OR4C3, MED31, NACA2, KCTD12, SLK, OR1L3,
CRK, WDR81, FEZ1, NOLC1, DELEC1, PFKM, NSMAF, ARHGAP45, ITPR3, ZC3HAV1L, IVL, YWHAG, TAX1BP3, ANGPTL4, DUSP7, TMEM102, COL4A6, FABP5, KRT16, RGS2, CCND2, SLC25A28, SPRR1B, LTA4H, GPAM,
ATP5F1D, CALB1, DMKN, SPRR3, MMP10, SPRR1A, SPINK7, IGFL3, SBSN, CRNN, KRTDAP, TREM1, SPRR2A, EIF1AY, WDFY2, GPR87, KRT6B, CCNA1, SPRR2E, PTPRE, DIS3, CSMD3, PLXNA1, OR5M9, AFAP1L1,
TGM1, OR4S1, TLCD3A, RUNDC3A, RPL18, TGS1, THSD1, SLC37A2, COASY, IRF6, MSLN, CFAP251, RB1, PTPRD, OR7G2, SPRR2B, DUS3L, ADA, EIF3A, TUBA1C, GSDME, COX6B2, OR1N2, SPRR4, ESD,
ADGRE2, DLEU1, ELAC2, SAA1, MAP3K9, ALG5, DGKA, KRT5, TRIM35, KRT6A, GJB3, KRT79, MIER2, IL1B, MMS19, FGF20, SPINK5, SPRR2D, DENND2C, KLHL10, LTBP1, IL1RN, GJB5, TMBIM1, P2RX5,
AK3, ACLY, KRT1, OR5AK2, RPL10A, LTBP2, DUSP2, KLF16, CXCR3, PER1, FAS, PLK3, SOX15, KRT6C, CDA, KRT14, DUOX1, RGS14, RPL35, PWP1, PLEKHJ1, KRT10, EML2, CEBPD, SEC14L2,
APOA2, HOXA5, RIOX2, NDRG1, DSG4, MCL1, MTAP, TMEM154, ZBTB11, LY6D, TUSC1, CCDC38, OTC, OR4D11, CDADC1, RPS11, PPRC1, HOXA7, KBTBD6, KRT74, POLR3G, BMP15, CSTA, OSBPL3, ARL4D,
RPL22L1, DSG1, HOXA1, CAMKV, A2ML1, VPS53, PLEKHG5, S100A12, LTB4R2, GIMAP7, SIRT6, COMMD6, RNF126, MMP28, CRCT1, SERPINB13, LCE3D, STN1, FPR1, CD70, IRGC, OR51I2, IL20RB, SFXN3, CHUK,
CDH16, MRPL32, MINK1, SAA3P, POMP, TMEM117, RRP12, FOS, COL17A1, TNS4, S100A8, RPL6, RPL30, OR6C3, SACK1A, RUVBL1, PERP, TRAPPC1, ETHE1, AP1S3, POLR1E, FOXN2, PI3, TMEM95, PLAA,
CCM2, PLD2, UCN3, DHRS7, EHBP1, KRT17, EEFSEC, PUS7, DSP, PPHLN1, MARVELD1, OGDH, MICAL2, KCNK10, MAP7D1, PTP4A1, TMPRSS11D, GTF2F2, ZFP36L2, SLC6A15, IL25, FOXD1, RPS6, THOP1, WFDC12,
NOL6, HTRA1, RABGGTA, SFXN4, HTN1, IFI16, NDFIP2, RPL27, MIS12, PLAU, EHHADH, CDK5R1, SERPINB5, TMCC3, TLX3, MMP14, HAO1, STK17A, DDX3Y, PLEKHA1, BAK1, CDH20, SMARCD1, VCAN, DIAPH1,
CCDC60, DDX21, TOMM7, EEF2, BIVM, LAMC2, MYBBP1A, PLD5, PLEK2, EBPL, PLA2G4E, PGLYRP3, NUP58, ERO1A, DDIT4, IL1RAP, DNAJB12, DUSP11, TLR2, HUS1, RPS6KA4, APTX, STAT6, TBC1D2, MRPS31,
NOTCH1, NECTIN1, TNNT3, C8A, MRM3, RABEPK, GFM1, PRKCQ, ITGB4, DUSP1, NCLN, PLA2G12B, LDLR, NPM3, SMNDC1, NUP42, OR13H1, RNASE7, MYC, ARF6, HSPH1, ELK3, POLR1G, RFLNA, DCTN2,
KLC3, HPD, BNC1, LRIG3, NIT2, UTP15, IL1A, PLEKHN1, TSR1, AJAP1, CWF19L1, CYB5D1, UCHL3, IMPA1, TTLL12, EBF3, DSG3, KRT76, CA9, TRHDE, TNFRSF10A, B4GALT4, LRCH1, IL1R2, LAMB1,
NUDT15, ATP5MK, FKBP5, FOXO1, DECR1, MRPL30, DNAI2, ATR, OMD, SLCO5A1, LRRC8A, KPNA3, CCL18, PGAM4, EFNB2, KRT78, MT1M, RABGAP1L, POLR1D, S100A11, SLC35D2, TICAM1, LYPD3, XPO4, PDCD11,
TMEM11, RXYLT1, OR5AN1, KLK11, METTL8, TAL1, MT1E, S100A10, BLOC1S2, FASTKD1, CDC37L1, LGALS7, FGFBP1, GEMIN4, SPATA22, COX10, PCDHB6, RPS24, KLF7, LIX1L, KRTAP15-1, FABP4, SEMG1, PGAM1, SERPINB3,
ZMAT3, DUOX2, PDLIM4, ATCAY, OPA1, FXYD2, MED9, HOXB9, DHX36, ASL, GKN1, KLHL21, TFCP2, SEC23IP, TPT1, CD79B, SCO1, MCC, WDR36, TGM5, POLR3A, UBAP2, FAM81A, UBE3C, WDR18,
MNT, TRAF3IP3, THEM4, CKAP2, GFUS, TAS2R40, RO60, NXPH2, ATP6V1D, SLC22A3, SLC25A32, DMBT1, OR10R2, RPP30, VDAC2, ADGRG2, PTDSS1, STOML2, ZC3H8, SLC38A4, SCN3B, PHC2, AMPD3, XPNPEP1, IGF2BP3,
CADM3, FLRT2, PDIA5, PRNT, GART, NEK3, MAOA, RPL21, HOXA9, HOXA4, TNFAIP1, TAF5, RPL26, HS3ST3B1, ITGA4, OLAH, ARHGAP22, ARR3, HOXA2, EVC2, CRLF3, NXN, SPINK6, SLC2A9, SFN,
HSPA4L, RIN2, ITGA3, ADRB2, IL2RB, ZNF474, SH3TC1, TUBGCP2, KTI12, MYF5, ABCA6, OR4D6, ATG3, EVI2A, KRT12, GAL, CHRNB1, TTL, MXD1, MFAP5, OR2C1, CEL, OR52J3, LMNB2, TPK1,
MT1DP, ITGA6, HAS3, RANGRF, KLF6, RBP2, SLC20A1, GCNT4, PDHA2, AANAT, SERPINE1, CAMTA2, DLK2, RPS27A, BAG1, NCF2, GJB4, SERPINB4, TGDS, GIP, KCNJ15, CLN5, CA2, EIF2A, ADAMTSL4,
LYAR, FSCN1, ARHGEF4, GTF3A, APOBEC1, SLC39A5, HOXB4, CDK7, TNNI2, MON1A, ITGA5, RCBTB1, GTF2H2, TRIM7, AURKB, RFXAP, KLK13, MT1H, PYGL, ALOX5AP, XDH, AGTR2, P2RY1, NLRP14, FXR2,
ZNF219, PI4K2A, DARS1, ELF1, TP63, GLOD4, DDN, SRPRB, NLRP10, EDA2R, C3, PPIF, POLM, EXOSC3, HTR2B, CLEC4E, LENG9, CD1D, AHSA1, MYL1, SALL1, UTP6, SYT8, PTPRB, HES2,
GUK1, FAM135A, TOMM70, PUM3, MDM2, MELK, TBC1D23, SNAI2, HMGA2, SLC25A15, IGFBP6, RAB7A, CXCL3, SLC25A46, FBN2, TMSB10, THADA, TUBB6, MT1B, PLP2, SLC25A3, VENTX, LYRM4, MRPL50, NT5E,
MAMDC2, SLC18A3, MT1X, TLL1, EFTUD2, GAS6, FAM89A, TFCP2L1, CDH13, KRTAP19-1, PGF, CNN1, LAPTM5, AP1M1, MLX, EEF1AKMT1, BECN1, CTSC, PUS7L, SCGB3A2, GLUD1, CES2, RPS20, FBXL3, PABPC4,
NKX1-1, ABCC10, ACTR1A, BCL11A, RAET1E, NDUFA12, TBC1D4, RRS1, ROS1, S100A7, PSME3, CDX4, RAC2, CDK8, NDUFS7, GAST, ASCC3, SPHK1, BCAT2, NDEL1, FASTKD4, IER5, FLII, GNAI1, NDUFB8,
SOX7, SLC8A3, CYP3A5, NCK1, IMP4, CHST2, METAP2, GPR32, PRKY, L3MBTL3, FGFR3, MTRF1, RPS28, CLTB, LYPLA1, CMA1, AATF, TMEM147, CYP27B1, MMP1, MYH11, APLN, SSBP1, TLN1, PHF7,
ATP5F1B, GHITM, KRT13, P4HA2, ZFAND1, HYAL1, ABCC4, CCDC54, HOXA11, LCN9, MXI1, IPO11, CLDND1, MRPS15, HTR1B, NOC3L, RCBTB2, SACK1H, KRI1, B3GNT5, RDH11, NUP37, VGLL3, RALYL, IDE,
SLC38A2, CREG2, TTLL11, TRAT1, OR2D3, EMP3, CSPP1, MT2A, CORO1C, RAP2A, IFNGR2, CEP55, KRT27, PKP3, PDPN, RBM26, MRPS12, DEFB128, TMEM69, TFB2M, RPS7, KYNU, EIF4A1, GPT, FOXL1,
CCND3, TMEM171, ARMC8, GNAL, ATP6V1H, OR52R1, MDS2, TMEM177, TGM4, SYPL1, IL18, GTPBP10, CLCA4, MMP19, PMCHL2, ZYX, DHX33, CDKN1A, APOE, LIPA, EFNB1, HMOX2, ZNF426, IQCB1, NIBAN2,
MIPEP, PHF23, DIXDC1, CPNE8, CAD, ARMC1, CFP, HMHB1, MAPK8IP3, KRT24, FAM24B, TFAM, NUP107, SMOC1, SCGB1A1, FAM124B, DSC3, YEATS2, SACS, RAB35, MMRN1, PITPNA, LAMA3, HERC3, MTPN,
SLC7A4, FOLR3, TRPC5, NPHS2, MRPL4, SLITRK5, AVPI1, CPNE3, FPGS, STK11, TAGLN3, WDR75, IL31RA, STX1A, CNBP, TXNIP, LOX, PLAAT1, EGFR, DNAJC15, HSPA8, SLURP1, BCAP29, GLRX3, TRIM54,
DYRK3, UCK2, PCSK1, BAZ1A, SOHLH2, GBA2, TP53I3, MOCOS, TRIT1, GLUD2, MVK, MCF2, VTI1A, HABP2, ZNF581, POLR3B, PARD6G, GOT1, KRT2, IRF5, FDXR, KIF21A, ANXA1, TGFBI, PLTP,
TNFRSF25, CETP, CHRNA9, ALS2CL, GPR171, RPL35A, HADHA, GPR153, LIMA1, VSNL1, DRG2, PFDN2, MTMR6, ASPN, ACTN1, LLGL1, HPS1, LIMK1, PTHLH, CLASP1, NFIL3, KRT3, GJB2, ABCA8, RARRES2,
CDK6, CUZD1, CUL4A, MRRF, DDX1, TGFA, STAR, MRPS27, EMP1, MCAM, POP7, NT5C, UROD, FSD1L, JMJD6, KRTAP13-3, BACH1, NPL, PLSCR3, TNFRSF10B, RAB38, LIPG, DEPDC7, COPS3, HOXA3,
SRPK1, ADPRH, MFNG, POGLUT2, TMEM44, RCL1, GRB14, S100A3, MCOLN1, ZNHIT1, GPM6B, CFAP100, DLL3, SETDB2, REEP3, ERCC5, BAX, HGS, ALOX15B, PAX8, C1QBP, PRKDC, SLPI, SFRP5, KLF13,
TIPE1, CSNK1G2, PPP1R13L, CARD10, EIF5A, CSF1R, STARD7, ELP1, FBL, CREB5, MDFI, TSLIG3A, MAP4K4, SLC9A9, OR51Q1, WFDC2, TKTL1, ANXA2, DEPDC1B, PLCH2, CA6, LAD1, XRCC2, RHOD, PDCD1LG2,
CD86, GPR85, BAG2, KIF1C, TBL1XR1, TUBA4B, STAMBPL1, CBX3, S100A9, ADRA1B, MKNK2, RHOXF1, CLPP, SUPV3L1, FOXR1, PPA1, MGAT2, PTCD3, ADGRL4, CDV3, JPT1, CUTC, RBM28, NMT1, FOXF2,
SLC16A3, PRKG2, PXN, CDKL1, UTF1, SUGT1, TBR1, CALML3, TNFSF18, GPX5, NXT1, CHCHD7, PIGH, TXNDC17, CCKAR, SINHCAF, DHRS9, ATOH7, DHX32, POFUT4, POLR1F, MORC3, INPP5F, EFHD2, FAM53B,
DPP9, HRK, PLCXD2, WDR91, MTIF3, TMEM101, TIMM13, KRT7, FGF14, SPO11, IKZF5, TUBB2A, GEMIN5, OR8B4, KRR1, RNF135, MRPS22, CXCL14, MATN1, GALNT14, CAPN3, LSP1, BPI, TPH2, IRX1,
OSBPL10, ADGRE5, CXCL2, SPAG7, SFTPD, SERPINA4, ZNF185, KCNA7, REXO1, KLHL18, CA13, UBAP1, VPS36, OR8K1, BMAL1, WDR89, MYO1E, CLEC6A, ETS2, ARPC2, IL11, ST18, KRT73, RPL19, UCP1,
PARP4, PYDC1, IGF2BP2, POLR1B, KBTBD8, AGK, CLDN17, PIWIL1, GRWD1, STK24, MRPS28, COMMD5, SMAD9, ARL13B, HOXC5, TRIP6, TES, SRPX, SLC27A4, ALDH1B1, KIAA0586, MYH3, BICD2, TIAL1, PIM1,
MT1F, RBM43, OR8D2, FAM25A, RPL23, YKT6, CCDC51, ABLIM1, PHB2, SIRPB2, ADCY3, PLCD3, DDX24, TXNDC9, WDR35, RAPGEFL1, HARS1, MPZL2, ALOX12B, TRIM59, CCNT1, PLXNA2, PTGES, KLF17, DYNLT5,
IL4R, PRNP, TPD52L3, SPON2, NAB1, IFT74, RPL13A, CAB39, ADK, ATP8B3, HOXA10, ZNF593, PFKP, SQLE, GPA33, PA2G4, RPL7, TGFBR2, TOR1AIP2, MARS2, VSTM2A, VAT1, NRP2, CHURC1, UPP1,
VRK1, OR1L6, MYOD1, CHRNA1, PTK6, TUBA4A, KRT28, ACTRT2, MICALL1, RPE65, WBP4, SFRP1, RPL11, B4GALT2, INTS9, H2AC1, ANXA2P1, FHL3, CIP2A, TEKT3, GPR141, CKMT1B, SLC7A10, IRAK4, CFAP184,
TIMM44, FARS2, GZMA, ATAD1, TRAV20, NUP88, MT1G, ATP10D, DSE, CAV1, GEMIN6, MED11, OSBPL8, IL17B, CHAC2, CAPN2, F12, EBNA1BP2, LDHA, HYCC1, ZNF750, GTPBP8, FNDC3A, SPP2, ZNF562,
CCN5, SUCLA2, SPART, CDCA4, TOP1MT, LPIN1, CACNG8, OAZ1, MRPS2, DNAH6, HMGCR, TRMT6, GYS1, CYCS, TIPE3, SLCO4A1, ANXA13, PRKAG1, HSP90AB1, AARSD1, IMMP2L, WDR33, LYN, RNF6, HINT1,
TNMD, GPI, PTPN13, RRM2B, GPR4, TRIM32, TUBB1, CAPG, ARHGEF5, INSIG1, TCHH, CLDN12, TRADD, PRDM4, CAV2, TBX21, ADORA2B, GLIPR1, MRGPRX3, RPL8, DGKH, GRB10, MRPL47, RPL36, DTD1,
PRMT3, IL21, DKK4, EIF3K, RBM20, ZDHHC16, CCT8L2, EXOSC1, UBE2V2, SLC2A5, UHRF2, TRIP10, PLD1, SMC3, PMPCA, ART4, MARK3, NUDCD1, SP5, SH3BGRL3, FAM3C, RPH3A, PTPN7, RPS15, ARL15,
CHST3, AK1, CIDEA, LARP4, ACO1, FDPS, ACTG1, TNFSF14, PPP5C, GSTP1, EBP, TSPAN16, KRT9, ASB2, BSG, SLC16A1, MAPKAP1, TGFB1, TXNDC12, PALS2, AQP6, MEOX1, GPHB5, DOCK2, GADD45GIP1,
MSN

Low expression (1423):
OR3A2, ZNF83, OR4C13, GOLM2, PRAMEF1, FAM9A, DIRAS2, CFHR4, MIP, PTPRQ, CREBBP, STX5, CAP2, WDFY3, COMT, TCTA, NR1D2, ZNF468, TRIM49, CALHM4, ZNF701, IQSEC1, ZNF573, AKTIP, RTL6,
OR5H1, KCNJ3, PHGDH, TRBV5-6, HTN3, PCK2, APOL4, OR51B2, ATXN3L, ZNF445, NMBR, ZMYND11, NIPSNAP1, MAN2A2, NQO1, PI4KA, TULP4, DCUN1D4, OR11K1P, OR51A2, NGLY1, ATP6V0E2, NICN1, FAM234A, ZNF136,
ARRDC5, KLHL22, INHA, CCDC89, SPIC, CCL24, OR8B3, YIPF6, ABI2, ABRA, OR8G1, OR1K1, CYP2C19, SEC61A2, ZNF649, PLGLB1, USP41P, MPPE1, GPR137, DEFB107A, WAS, CRELD1, FARP1, ATP6AP1, FKBP2,
HFM1, OR6C70, PBX1, ASF1A, GSR, FBXO36, OR10J3, NBPF3, NDUFA10, P2RY4, MTMR3, ZNF70, OR8B2, TAS2R50, ZNF583, RBM4B, YY2, RAB3B, CRY2, GPLD1, CUL7, USP46, LIPF, SETD2, TIGD6,
FBRS, CFHR2, PDIK1L, USP18, USP48, RWDD2A, CREBZF, NKAPL, LYZL4, PPCDC, ZCWPW2, ZNF20, UBN1, TLCD4, SSBP3, MRTFB, LMO4, EPHX1, GPR21, SEC13, PTGER3, RYBP, GAGE13, RTN3, SQSTM1,
IGLV1-47, LIN54, ZNF436, DYRK1A, NR2C2, STT3B, ATP7A, DPPA2, SMPD1, ZNF609, ZMYND10, TIA1, DLL4, OR2M5, ARID1B, KLHL25, SIDT2, EP300, NKTR, SLC35E2A, SETD5, CLCC1, PDXDC1, MTNR1B, SPANXN3,
FOXRED2, LCORL, DDX17, ZNF248, SUMF1, KLK3, UPF3B, DEFB131A, RGS3, RBM4, LRIT3, GET1, ZNF320, TOP2B, DDIT3, HMGN3, PLPP5, OR51B5, LUC7L, NODAL, ZNF71, ECHDC3, AIFM1, TRIM45, BMPR2,
OR5A2, GBP4, BRPF3, TAPBP, FIG4, OR10S1, ZNF28, PHF21A, LUM, TPM1, CAT, CBX5, NBEA, NUCB2, ZMYM3, APOLD1, SCARB2, SLC22A1, EIF4ENIF1, ZNF592, TAOK2, RAB33B, TAF9B, LSM14B, TRIP4,
TMEM9, NEXMIF, NRL, ZNF774, ZNF331, SERINC4, METTL9, MAB21L1, CCDC121, HMGN2, YPEL1, HTATSF1, MAGED2, IGKV4-1, OR6C6, PARD3B, OR5H15, CRTC3, SORT1, CRBN, RCAN2, GFPT1, TXNDC16, PPFIA1, IFNA4,
TBL1X, LYRM2, IDS, PCLAF, UNC13C, TRAM2, NRSN2, CHD6, HERPUD1, VHL, ENOPH1, DDAH1, SULT6B1, PRAMEF14, OR5M3, RERE, SLC41A2, LYG1, ASB15, GLB1L, ACTL8, ANKRD30A, PRAMEF15, ZNF160, U2AF1L4,
ATP8B1, AIP, ING2, AARS1, CATSPER2, ALDH6A1, GCA, ZNF174, MORN1, PDK3, AGPAT3, AMTN, CITED2, EP400P1, IL17RC, EPM2AIP1, SERPINA11, CDR2, DPF2, OR2T10, ZNF600, GOLGA3, MTHFR, DAPL1, BRCC3,
CCDC40, TLR5, NDUFC1, ITFG1, SPSB1, AHI1, TAS2R1, SULT1A2, CATSPER2P1, CHKA, ZNF470, LRRC8B, ATP1B1, AFM, UVRAG, CUL3, CACNG7, GAGE1, PPM1H, TMEM185A, SULT1A1, TLN2, CCDC24, DAG1, TTTY9A,
PPP1R12B, HVCN1, OR4M1, PTPRJ, LMAN2L, RMND5B, ST20, ZNF235, SLC26A11, RFPL2, DIP2C, SLC25A14, ZNF577, FAM131B, MEGF9, ADCY6, RAF1, PER3, CFHR1, GNRH1, RAB15, CEMP1, PSG9, PXMP2, GTF2IRD2,
KPNA5, ZNF230, MAGI3, ZNF629, CBR3, RAB5A, GTF2IRD2B, CENPM, KCNJ11, GSTA1, CPB1, A4GNT, ZNF568, FKBP11, TSSK3, HAGH, DUSP28, TRIM44, HINT3, KRTAP3-3, ZFP14, TTC3, ZNF346, TFAP2C, ZNF420,
EMP2, IFI6, HORMAD1, RANBP9, OR51F2, TP53BP1, DNAJC14, MS4A5, MFAP3L, GLB1, PELI3, GAL3ST2, XKR9, IFT172, ZNF582, ZNF254, MAPK3, MRPL49, PDE6D, VPS13C, OR5D16, DPRX, IDI2, COPS7B, LANCL1,
ERO1B, OR3A3, DUXA, MTMR1, MYLIP, SYCN, ZSCAN16, SEPTIN14, RHBDF1, DEFB119, PLCXD3, USP37, ZNF14, CLCN3, GK, MED12, CAPN7, CARHSP1, GP9, SGF29, CD164, OR7E91P, H1-0, RBMY1A1, PARP6,
SLC25A45, CWF19L2, CLN3, NUP210, RFPL4A, DIP2A, PSMB10, LAGE3, SLC9A5, PRKAR2B, DNAJC4, HSFX1, AKAP4, SUMO3, HSDL1, PCP2, TCEAL1, HIVEP1, CTPS2, SH3BP5, ADORA2A, ZNF100, DYNLT1, DNASE1, MYEF2,
ZNF676, BLVRB, NPTN, TBC1D22B, FMR1, TTC21A, SIAH1, WIPI1, OR6Y1, THAP7, SV2C, TWSG1, CTSF, ZNF790, GPRASP2, ZNF19, ERN1, SERTAD4, RAB28, GAB1, ZNF738, NCOA6, SRRM2, GDAP2, PGBD4,
PTCHD3, MOSPD1, TEDDM1, ZNF354B, THOC6, ZNF32, IGLV2-18, ZNF471, KLK2, NOMO2, SEC63, ELF2, HCFC1R1, HERC1, ZNF785, HACE1, DNAH1, POLE, SH2B1, RFPL3S, PAPSS1, RBPMS, TMEM78, RSF1, KBTBD4,
OR10T2, SVOP, COQ7, TRPT1, ZNF221, HCN3, BBS4, NOMO3, ZFHX2, SNAPC5, ZNF534, RNF103, RGS9BP, GORASP1, IL2RA, PYCR1, LRRC18, SYN1, IFNA14, PDHX, TMEM169, ATRX, SAMD12, WFS1, PSME1,
PHKG1, ZNF704, BTN2A2, PNMA2, ZNF345, OR4D1, ABCD1, ARFGAP3, OR5J2, KRABD5, FOXP2, OR2T11, OR10AD1, SDSL, DCLK3, KIN, ZNF586, RGL2, HIRIP3, ZNF341, ADAD1, NCOA1, SLC2A4RG, SIPA1L3, CEP135,
XCL1, UBTD2, ACP2, CNNM4, CDCP2, TM2D3, CBY1, REG3A, RABGAP1, TCHHL1, SLC9A7, CABLES2, PPP1R3E, ZNF793, SYNJ2, PRR14, NXT2, UBOX5, ZNF251, KRTAP1-5, CNNM3, POFUT2, PDPK1, EEIG1, OR4C45,
CIDEC, ZYG11A, IBSP, TMEM106C, MAGEB4, OR4K1, ZFP3, SLC16A6, IL18BP, ARRB1, OR2AP1, ODAM, HERC2P2, DNPEP, SERF2, CDH12, MACO1, OR8H3, KRTAP10-6, THTPA, SCAMP2, FOXJ2, TMEM116, PASK, GNGT1,
PLA2G12A, ALDH5A1, OR10H1, ZNF284, OR7G1, OXTR, FCHSD2, OR10AG1, PPP1R9A, IFNA10, ATG16L2, ARMC2, RAB1B, KATNIP, NAGA, ZNF607, SAMD13, FOXP4, IGLV1-50, LTBP3, MPDZ, NDUFC2, ABHD4, FLT3LG, ABHD12,
REPS1, SEZ6L2, STARD10, SMARCC2, NR4A1, CDC50B, AADACL3, LYRM1, MAP3K4, RBSN, GAP43, KIAA0232, SLC25A10, NTAN1, GP2, LY6G5C, SLC60A2, ASB7, ATP6V1G3, CILK1, TIAM2, TNRC6B, SERPINC1, PECR, NUDT14,
MBTPS2, SERPING1, ACR, CCNB3, RCOR3, CKLF, NANOG, UBE2D4, EPM2A, MS4A1, LRRC10, PRMT6, OR51T1, HIP1, BCOR, SLC1A4, FZD4, MAGI1, ITM2A, VPS26C, ADA2, ZNRF3, TEC, ZNF76, IFIH1,
GCNT2, ZFAND6, CTBS, PMCH, SLC17A5, RNF113B, HMGN1, MBTPS1, TRGV3, MED19, PLPP2, ACBD7, ZNF772, CYP3A4, CDAN1, LIMCH1, MIF4GD, AMIGO1, IFNA2, ZNF570, OR7G3, TRPV1, MAGEA8, PPY, G6PD,
KRTAP5-5, WNT7B, FYCO1, PSG6, NR4A3, MLLT3, MYO9A, INE1, MACROD1, ZBTB3, UGT2B10, AKAP14, MGAT4A, IGLV8-61, TULP3, HS2ST1, PAGE2, PARD6B, ASNS, CCDC134, POPDC2, CGGBP1, YTHDC1, ZNF184, CD160,
TMEM106A, ANKRD13C-DT, CDIPT, PLXNA3, SEC24D, TMEM25, PMCHL1, RBM33, SELL, TACC1, ARHGEF17, TBCEL, PAQR6, IL4I1, ZNF253, MFSD8, SUOX, HIVEP3, OR4A13P, ZNF486, TCEAL3, GOLGA4, ZNF225, OR2T1, BMP3,
ZNF626, ASB5, FLYWCH2, HIPK1, OR4F3, FREM3, RAB24, GRK6, CLEC16A, JAK1, PIGQ, MED7, CORO1A, TSPYL4, GRTP1, DYNC2I2, MUCL3, ACBD4, CYP2A7, MUC20, NFKBIE, PATZ1, NPY6RP, ZBED5, TBC1D20,
UBE2L6, IL19, ROBO2, ZNF554, KIF22, RANBP10, ZNF613, ZNF354C, ST8SIA3, SLCO1C1, RAB17, PARP16, UTRN, LRRC37A3, OR7E19P, DKK2, MDH1B, IGLV5-48, ELOVL7, TTLL7, E2F2, ABHD14B, MGAT4C, HTR3D, GOLGA2,
IFT38, SPZ1, OR2T35, ZNF433, SCG2, OPRPN, CTH, PRR3, SLC44A3, MOV10, PCBD2, SAP30, LRP2BP, FAM8A1, ZNF56P, UBFD1, BAD, LAMB2, BAMBI, POMT1, EEIG2, TCF25, EPHA6, CMTM4, CLU,
OR51A7, MCHR1, LIPK, LIPJ, ACOT1, ZNF682, UCP2, OBSL1, RAP2C, NLGN2, MAPK8IP1, ZNF93, PHF13, IFITM5, TM7SF2, OR11G2, IFT122, MECP2, ARHGEF10L, TBL1Y, RABL2B, CCPG1, NSD2, ZNF681, EML5,
NUBP1, CNGA4, PLCXD1, BTN1A1, IRF2BP1, RNF40, SH3RF1, BARD1, SCOC, SYNGR1, SCAND1, LATS1, OR7D2, ARL6IP1, OR8G2P, PTPRS, CDC14A, TCF23, OR4F5, LONRF2, ZNF646, SMAD1, NEK4, MESD, GPR119,
SYT15, AGA, FRMD4A, ZER1, SF3B2, OR1I1, UGDH, PRDM2, KCTD19, MAGEA1, LMCD1, PCNT, SFMBT1, CFL1, SLC9A4, POLDIP3, OR9A2, OR11H1, UGT2B7, ELMO2, IGLV3-9, DMC1, MPI, GPRIN2, CTCF,
CPLX4, DENND2A, ACBD5, SAMD3, ID2, DZIP3, AHCYL1, APOL3, OR4A47, KRTAP4-9, PTN, ZFYVE19, PLCB4, SENP8, MC5R, RNF169, ZNF91, MBD5, RAB9B, RABL2A, SUSD4, RXFP1, E2F1, SPG11, ARFGEF3,
SYCE2, KRTAP5-2, ZNF213, AGBL5, GMPPA, TIGD1, GULP1, ZNF713, TMEM186, SULT1C3, ZNF358, UAP1L1, MXRA5, EP400, PRB1, DNASE2, DEFB130A, ACSM2A, AFTPH, SLC2A7, PCDH20, VPS13D, PCLO, TMEM132A, TM6SF1,
UBE2J1, CASP9, MOGAT2, SLC16A13, DCST2, LCE3B, SLC44A2, FRMPD3, TKFC, ZNF226, OR10P1, SEPHS2, PGD, CXCL10, GANAB, TBC1D10A, BPY2, ZNF66, FNBP1, TPTE, NXF2, OR6C74, ZCWPW1, SYDE2, ZNF347,
OLFM3, MBOAT4, LEF1, PPM1L, SLC6A12, SPATA21, SLC10A7, ZNF155, PODXL, LILRB5, ZIC3, LHFPL3, ZNF429, NUMA1, IL13RA1, LRIG1, SIGIRR, KRTAP10-7, RCCD1, CADPS2, SLC24A1, CLSTN3, DAP, TFPT, ANKMY2,
BAGE2, IQSEC2, RHD, LCE3A, SPIN2B, DISP3, RNF215, TIGD2, ENOSF1, MTA3, RAC3, HS3ST5, MUTYH, FAM89B, PGRMC2, SPEN, OR4D5, SCYL1, SH3GLB2, CSTL1, TFAP2B, RBMY1J, UGT2B11, CPXCR1, RNF214,
ZRSR2P1, SEL1L2, ACOT2, GLDN, ARL3, WDR24, RELA, VPS37C, HSP90B2P, PHIP, GFER, SPHK2, FGFR4, STON1, CEACAM4, TSPY1, APOL2, IL23A, SGSM3, DDOST, STXBP5L, TRIM52, KIAA0513, STOX1, OCIAD1,
METTL6, ECE1, SPIN3, KCTD6, ING4, RNF157, KRT19, GRK1, BANF1, SLC45A1, ASTN2, NMRAL1, PCYOX1L, ZNF292, SPINK4, IGSF5, LNX1, FRY, ANKRD39, P2RX4, TTC9C, TESK2, SLC22A17, SEMA3D, ZFP90,
ZNF674, ZNF788P, ANKRD30B, PLPP3, ACP5, ATP5IF1, GJE1, BCL9L, BCAS3, PLAAT4, MC2R, SLAIN2, RAB19, ZMAT5, FNDC1, CPT1B, NECTIN2, RNF213, SAMD10, GTF3C1, CCDC62, GPRC5B, CTDSP2, PSMB9, BOLA2,
TMEM63A, AADACL4, MRFAP1L1, THAP9, OR13C2, TNFRSF17, PRR4, SAMHD1, ZNF765, ZFAND3, ZNF605, SPCS2, MYL4, H2BC5, FOLR1, ODAD4, BPTF, ZNF768, FAM3A, LRRC37A2, TMEM86A, ZNF621, ZNF414, QRICH1, MXD3,
CCR6, ZKSCAN2, TMEM31, TNF, KIAA1958, RHBG, GRAMD1C, BLTP1, FLRT1, USP7, MLH1, HDLBP, NLGN4Y, MRPL53, HEATR4, MIA2, ADAM10, MRGPRX1, ZNF492, IQCF1, ELAPOR2, DNAL4, MANBA, COL4A3, TEAD3,
PIK3R3, FAM114A1, BOLL, CNOT6L, FRG1, RUFY3, DOP1B, IKZF3, LBP, TDRD10, DRC8, DNAJC16, CBS, ZXDA, R3HDM2, FAM120C, BTC, DEFB108B, SYVN1, RGL3, PPP2R3A, SV2B, PLCH1, THNSL1, ST8SIA6,
TCEAL6, MAN1A2, LIMD1, PSG4, CAMK1D, DNAI7, KAZALD1, OR6T1, ARL5B, SLC35F4, SATL1, CRAMP1, RAPH1, FCGR2A, ZNF43, MCM9, SYP, SYCP2, SMR3A, ZNF487, SOX14, ZNF182, TSPAN8, SH3BP4, PIP5KL1,
KIF5C, ZNF222, PCOLCE, ARSG, RCN2, TOM1, DEFA3, PDZRN3, CCDC71, MAGED1, CALCA, CATSPER4, ZC3H6, ESRRB, CLCN6, MAGEB5, SFMBT2, TBC1D15, PLCD4, DPPA5, GPC5, UNK, RBP4, MB, ZBTB26,
ZNF443, STX3, SMPX, ZBTB40, UPK3B, CERT1, SSPN, ZNF699, MSRB2, TMEM143, LY6G5B, HERC2, GGT2P, PCDHB3, MORC2, BANP, FSTL5, ZNF506, VPS39, EDC3, MIA3, NAALADL2, TMOD1, PHKA2, FSIP2,
RHBDD3, SASH1, CNTD1, SETMAR, GRIPAP1, ZIK1, TAS2R14, SFTPA2, TTBK2, PLEKHA8, ZNF776, LGI2, PMP2, TAAR2, PCDHB2, REEP1, TRIM61, IL15, UNC5A, ZSCAN2, OR1L1, ZNF747, SYT12, LAT, PIGP,
SLC12A2, GINS4, THSD7A, LCMT1, TMEM62, B3GALNT1, NLGN4X, SOX13, MAN1C1, MGP, GUSBP1, BRD1, ELK1, IFNB1, TMEM41B, ASB11, PHC1, FAM110B, AFF3, ANKRD13C, SLC5A12, VN2R1P, VNN2, WDR76, OR52E6,
HEY2, SERTAD2, CCDC110, ZNF408, GGT1, MUC2, NDUFA6, NUDT17, OR5D13, AMOT, DEFB106A, IGLV2-23, NPDC1, SLAIN1, ADORA1, BTN3A1, TRAF5, VWA1, SYTL3, SLC16A10, CASKIN2, FBXO47, CLSTN2, ZNF354A, AGBL3,
NPNT, CAMTA1, VIPR1, OR4C6, SYTL2, OR4S2, MYF6, IGSF1, PLAAT2, OTUD3, ST6GALNAC5, KCNQ1DN, MRC1, LCE1D, CPB2, B3GALT5, HUNK, ZNF804B, ANOS1, CNTN4, RNF185, CYSLTR1, ENSA, GATM, ROPN1,
NR3C2, PXDNL, HGD, NFATC2, FBXO16, SCIN, TRIM62, TOX3, GPR37, ATP13A4, USP38, HDAC5, USP30, CSAG2, PLAC8L1, COMMD7, GUCY1B1, PBLD, TEX264, KCTD13, CYP4Z1, TBX10, SORBS1, TM4SF18, IGFBP5,
GFRAL, TENT5C, GPT2, MSX2P1, RARB, VASH2, GABRQ, SYT17, FGF12, TMEM38A, CPT1A, SMAP1, NBEAL1, EFHD1, SLC35A3, DOCK10, KLHDC8A, CCDC34, RNF150, PHACTR1, NUDT16L1, ZHX2, ATP8B4, CREB3L4, GLYATL2,
ZNF708, CDKN2C, NSD3, SLC4A8, GFRA3, LRRC37A, FHAD1, SERTAD3, BID, KIAA0319, DOC2A, SLC19A3, PLA2G4C, SLC2A10, ZNF805, ADAM7, MFAP2, ZNF620, RGS13, CADM1, USP29, HPX, CDC7, APOBEC3A, MPV17L,
PCDHGA1, AGR2, CDR1, XBP1, APBB3, KMO, GSTT1, ATP8B2, SUSD1, UGT3A2, SLC40A1, CST1, MAP4K2, EFS, TRPV6, NBPF22P, HECW2, ABAT, PIP, TMPRSS2, GRAMD2A, CACNA1D, ABCC11
